# membrane assembly

Organism: Homo sapiens
Source: Gene Ontology annotations
Aspect: biological process
Evidence codes: IBA biological aspect of ancestor; IMP mutant phenotype; ISS sequence or structural similarity

The aggregation, arrangement and bonding together of a set of components to form a membrane.

Genes annotated directly (4):
- TLCD1 (TLC domain containing 1): involved in, IMP PMID:30509349; IBA
- SPTBN1 (spectrin beta, non-erythrocytic 1): involved in, IMP (happens during mitotic cytokinesis) PMID:17620337
- ANK3 (ankyrin 3): involved in, IMP (occurs in bronchial epithelial cell; happens during mitotic cytokinesis) PMID:14757759; IMP (happens during mitotic cytokinesis) PMID:17620337; ISS
- TLCD2 (TLC domain containing 2): involved in, IMP PMID:30509349; IBA

Further genes annotated to more specific terms (54):
ANKLE2, ANXA2, BANF1, BROX, CAV1, CAV2, CAV3, CDH2, CHMP1A, CHMP1B, CHMP2A, CHMP2B, CHMP3, CHMP4A, CHMP4B, CHMP4BP1, CHMP4C, CHMP5, CHMP6, CHMP7, DMKN, EMP2, EPHB2, FLOT1, HDAC3,
IL1RAPL1, ILK, IQGAP1, LRCH4, LRP4, MAFB, MIR138-1, NLGN1, NLGN2, NLGN3, NLGN4X, NRXN1, NRXN2, PACSIN2, PTEN, PTPRD, RCC1, REEP3, REEP4, RFTN1, S100A10, SIRT2, SPAST, STX2, STX4,
UBE2I, UGCG, VPS4A, VPS4B

Identifier: GO:0071709
Parent terms: is a cellular component assembly; is a membrane organization; part of membrane biogenesis
Child terms with annotated genes: membrane raft assembly (13); nuclear membrane reassembly (23); postsynaptic membrane assembly (8); presynaptic membrane assembly (9); cornified envelope assembly (6)
